# Nr1h4

Organism: Rattus norvegicus
Source: miEAA, TransmiR Transcription factors precursor

microRNAs (2):
rno-mir-144, rno-mir-451
